microRNA set: pancreas development (GO:0031016)
Species: Mus musculus
Database: miEAA, GO Annotations indirect mature

microRNAs (95):
mmu-let-7b-5p, mmu-miR-1187, mmu-miR-1192, mmu-miR-1198-5p, mmu-miR-1199-5p, mmu-miR-124-3p, mmu-miR-1264-3p, mmu-miR-126a-5p, mmu-miR-129-5p, mmu-miR-140-3p, mmu-miR-146a-5p, mmu-miR-148a-3p, mmu-miR-15a-5p, mmu-miR-17-5p, mmu-miR-181a-5p, mmu-miR-185-5p, mmu-miR-186-5p, mmu-miR-1894-5p, mmu-miR-18a-5p, mmu-miR-18b-5p, mmu-miR-190a-5p, mmu-miR-1912-3p, mmu-miR-1943-5p, mmu-miR-1962, mmu-miR-1a-3p,
mmu-miR-200a-3p, mmu-miR-202-5p, mmu-miR-203-5p, mmu-miR-20a-5p, mmu-miR-210-3p, mmu-miR-216b-5p, mmu-miR-217-5p, mmu-miR-218-5p, mmu-miR-23b-3p, mmu-miR-297a-5p, mmu-miR-3070-2-3p, mmu-miR-3070-3p, mmu-miR-3082-5p, mmu-miR-3092-3p, mmu-miR-31-5p, mmu-miR-324-3p, mmu-miR-326-3p, mmu-miR-329-3p, mmu-miR-330-5p, mmu-miR-335-3p, mmu-miR-340-5p, mmu-miR-342-3p, mmu-miR-344d-3p, mmu-miR-344e-3p, mmu-miR-344g-3p,
mmu-miR-345-3p, mmu-miR-3470a, mmu-miR-3473a, mmu-miR-3473c, mmu-miR-34b-5p, mmu-miR-362-3p, mmu-miR-377-3p, mmu-miR-410-3p, mmu-miR-421-3p, mmu-miR-425-5p, mmu-miR-434-3p, mmu-miR-450b-5p, mmu-miR-466a-5p, mmu-miR-466d-5p, mmu-miR-466e-5p, mmu-miR-466f-3p, mmu-miR-466i-5p, mmu-miR-466k, mmu-miR-466l-5p, mmu-miR-466p-5p, mmu-miR-466q, mmu-miR-467f, mmu-miR-485-5p, mmu-miR-495-3p, mmu-miR-496a-3p,
mmu-miR-497b, mmu-miR-503-5p, mmu-miR-5101, mmu-miR-511-3p, mmu-miR-539-5p, mmu-miR-669a-3-3p, mmu-miR-669a-3p, mmu-miR-669c-3p, mmu-miR-669o-3p, mmu-miR-680, mmu-miR-690, mmu-miR-692, mmu-miR-706, mmu-miR-758-3p, mmu-miR-760-3p, mmu-miR-7b-5p, mmu-miR-876-5p, mmu-miR-879-5p, mmu-miR-882, mmu-miR-9-5p
